Disease: spermatogenic failure 40
Species: Homo sapiens
Database: Alliance of Genome Resources disease annotations
Description: A spermatogenic failure characterized by multiple morphologic abnormalities of the flagella resulting in severely reduced to absent sperm motility and abnormalities of the sperm head that has material basis in homozygous or compound heterozygous mutation in the CFAP65 gene on chromosome 2q35.
Identifier: DOID:0111918
Synonyms: CFAP65-RELATED CONDITION; SPGF40
Parent terms: is a autosomal recessive disease; is a spermatogenic failure
Evidence codes: IAGP association of genotype and phenotype; IEA electronic annotation

Associated genes (1):
- CFAP65 (cilia and flagella associated protein 65): implicated via orthology, IEA based on Cfap65 (Mmu) | implicated, IAGP
